# positive regulation of autophagy (GO:0010508)

Organism: Mus musculus
Source: miEAA, GO Annotations indirect mature

microRNAs (165):
mmu-miR-466m-3p, mmu-miR-142a-3p, mmu-miR-1981-5p, mmu-miR-216b-5p, mmu-miR-466h-5p, mmu-miR-466o-3p, mmu-miR-350-3p, mmu-miR-362-3p, mmu-miR-5116, mmu-miR-34b-5p, mmu-miR-291b-3p, mmu-miR-30b-5p, mmu-miR-466i-5p, mmu-miR-467f, mmu-miR-3473a, mmu-miR-27a-5p, mmu-miR-290a-3p, mmu-miR-1946a, mmu-miR-208a-5p, mmu-miR-30e-5p, mmu-miR-451a, mmu-miR-759, mmu-miR-466a-5p, mmu-miR-466f-3p, mmu-miR-139-5p,
mmu-miR-212-3p, mmu-miR-709, mmu-miR-5119, mmu-miR-466n-5p, mmu-miR-205-5p, mmu-miR-7b-5p, mmu-miR-3470b, mmu-miR-9-5p, mmu-miR-883a-3p, mmu-miR-5135, mmu-miR-883b-3p, mmu-miR-290a-5p, mmu-miR-107-3p, mmu-miR-93-5p, mmu-miR-5127, mmu-miR-329-3p, mmu-miR-532-3p, mmu-miR-297c-5p, mmu-let-7b-5p, mmu-miR-3082-5p, mmu-miR-145a-5p, mmu-miR-3473c, mmu-miR-1264-3p, mmu-miR-425-5p, mmu-miR-3059-5p,
mmu-miR-3072-3p, mmu-miR-693-5p, mmu-miR-17-3p, mmu-miR-129-5p, mmu-miR-148a-3p, mmu-miR-292a-5p, mmu-miR-30d-5p, mmu-miR-669m-5p, mmu-miR-125a-5p, mmu-miR-693-3p, mmu-miR-17-5p, mmu-miR-382-5p, mmu-miR-1195, mmu-miR-3058-5p, mmu-miR-101b-3p, mmu-miR-1192, mmu-miR-144-3p, mmu-miR-1187, mmu-miR-466k, mmu-miR-541-5p, mmu-miR-1198-5p, mmu-miR-3110-5p, mmu-miR-30a-5p, mmu-miR-216a-5p, mmu-miR-31-5p,
mmu-miR-125b-5p, mmu-miR-182-5p, mmu-miR-1199-5p, mmu-miR-466i-3p, mmu-miR-758-3p, mmu-miR-345-5p, mmu-miR-882, mmu-miR-5101, mmu-miR-223-3p, mmu-miR-142a-5p, mmu-miR-26a-5p, mmu-miR-875-5p, mmu-miR-465b-5p, mmu-miR-694, mmu-miR-466j, mmu-miR-3078-5p, mmu-miR-546, mmu-miR-1930-5p, mmu-miR-101a-3p, mmu-miR-126a-5p, mmu-miR-297b-5p, mmu-miR-664-3p, mmu-miR-1933-3p, mmu-miR-3087-3p, mmu-miR-20b-5p,
mmu-miR-494-3p, mmu-miR-465c-5p, mmu-miR-27a-3p, mmu-miR-326-3p, mmu-miR-106a-5p, mmu-miR-3064-3p, mmu-miR-150-5p, mmu-miR-324-3p, mmu-miR-132-3p, mmu-miR-876-5p, mmu-miR-181c-3p, mmu-miR-181a-5p, mmu-miR-297a-5p, mmu-miR-335-5p, mmu-miR-1971, mmu-miR-210-3p, mmu-miR-301b-3p, mmu-miR-146a-5p, mmu-miR-511-3p, mmu-miR-466h-3p, mmu-miR-665-3p, mmu-miR-495-3p, mmu-miR-804, mmu-miR-466l-5p, mmu-miR-149-5p,
mmu-miR-466m-5p, mmu-miR-20a-5p, mmu-miR-212-5p, mmu-miR-363-5p, mmu-miR-3074-2-3p, mmu-miR-434-3p, mmu-miR-155-5p, mmu-miR-185-5p, mmu-miR-574-5p, mmu-miR-669c-5p, mmu-miR-717, mmu-miR-3097-3p, mmu-miR-340-5p, mmu-miR-675-3p, mmu-miR-335-3p, mmu-miR-669f-3p, mmu-miR-669c-3p, mmu-miR-5125, mmu-miR-30c-5p, mmu-miR-34a-3p, mmu-miR-105, mmu-miR-292a-3p, mmu-miR-199a-5p, mmu-miR-467a-5p, mmu-miR-19b-3p,
mmu-miR-466q, mmu-miR-466d-5p, mmu-miR-1896, mmu-miR-486a-5p, mmu-miR-760-5p, mmu-miR-344-3p, mmu-miR-3089-5p, mmu-miR-324-5p, mmu-miR-466e-5p, mmu-miR-466p-5p, mmu-miR-377-3p, mmu-miR-669o-5p, mmu-miR-342-3p, mmu-miR-465a-5p, mmu-miR-15a-5p
